GO term: maturation of LSU-rRNA from tricistronic rRNA transcript (SSU-rRNA, 5.8S rRNA, LSU-rRNA)
Species: Xenopus laevis
Database: Gene Ontology annotations
Description: Any process involved in the maturation of a precursor Large SubUnit (LSU) ribosomal RNA (rRNA) molecule into a mature LSU-rRNA molecule from the pre-rRNA molecule originally produced as a tricistronic rRNA transcript that contains the Small Subunit (SSU) rRNA, 5.8S rRNA, and Large Subunit (LSU) in that order from 5' to 3' along the primary transcript.
Identifier: GO:0000463
Parent terms: is a maturation of LSU-rRNA
Aspect: biological process
Evidence codes: IEA electronic annotation; ISS sequence or structural similarity

Genes annotated directly (3):
- pes1.S (pescadillo ribosomal biogenesis factor 1 S homeolog): acts upstream of or within, ISS; IEA
- bop1.L (BOP1 ribosomal biogenesis factor L homeolog): acts upstream of or within, ISS; IEA
- bop1.S (BOP1 ribosomal biogenesis factor S homeolog): acts upstream of or within, ISS; IEA

Genes annotated directly: acts upstream of or within, IEA (4):
rpl35.S, pes1.L, rpl35.L, wdr12.S
